Organism: Drosophila melanogaster
Source: FlyEnrichr library GO Biological Process GeneRIF Predicted zscore
Set type: genes predicted for the term from their co-expression with genes already linked to it

Genes (29):
- Nbr (Nibbler)
- Prat (Phosphoribosylamidotransferase)
- Nap1 (Nucleosome assembly protein 1)
- rig (rigor mortis)
- srl (spargel)
- rasp (rasp)
- Naa15-16 (N(alpha)-acetyltransferase 15/16)
- Nup154 (Nucleoporin 154kD)
- Sym (Symplekin)
- pelo (pelota)
- alpha-PheRS (Phenylalanyl-tRNA synthetase, alpha-subunit)
- AlaRS (Alanyl-tRNA synthetase)
- PolG1 (DNA polymerase gamma subunit 1)
- bsf (bicoid stability factor)
- pds5 (precocious dissociation of sisters 5)
- Dis3 (Dis3)
- Ns2 (Nucleostemin 2)
- GlyRS (Glycyl-tRNA synthetase)
- Mcm2 (Minichromosome maintenance 2)
- Uggt (UDP-glucose-glycoprotein glucosyltransferase)
- TppII (Tripeptidyl-peptidase II)
- msk (moleskin)
- vig2 (vig2)
- Etl1 (Etl1)
- Ns1 (Nucleostemin 1)
- Nurf-38 (Nucleosome remodeling factor - 38kD)
- Mvl (Malvolio)
- Tudor-SN (Tudor staphylococcal nuclease)
- Sec61alpha (Sec61 alpha subunit)

Gene set: S-adenosylmethionine catabolic process (GO:0050843)
